Organism: Saccharomyces cerevisiae
Source: YeastEnrichr library GO Biological Process 2018
Set type: genes annotated to a Gene Ontology biological process

Genes (13):
PUS5, PUS9, DEG1, RIB2, PUS2, PUS1, NHP2, NOP10, PUS6, CBF5, PUS7, GAR1, PUS4

Gene list: pseudouridine synthesis (GO:0001522)
